Organism: Homo sapiens
Source: Harmonizome dataset HMDB Metabolites of Enzymes
Set type: metabolite
Association: protein-metabolite associations by manual literature curation
Measurement: association by literature curation

Genes (34):
APOE, CES1, PNPLA3, APOA4, PNLIP, LIPC, LPL, PNPLA4, APOA5, APOA1, CPT2, LIPE, LIPG, MOGAT3, MOGAT2, APOC3, DGAT1, MTTP, LIPF, MGLL, P4HB, CETP, MOGAT1, CEL, PNLIPRP1,
LIPA, CPT1A, CPT1B, CD36, DGAT2, PNLIPRP2, APOB, PLB1, SLC27A1

Gene set: TG(15:0/24:1(15Z)/18:3(9Z,12Z,15Z))
Link: http://www.hmdb.ca/metabolites/HMDB43388
